insulin receptor complex
Macaca mulatta, Gene Ontology annotations

A disulfide-bonded, heterotetrameric receptor complex. The alpha chains are entirely extracellular, while each beta chain has one transmembrane domain. The ligand binds to the alpha subunit extracellular domain and the kinase is associated with the beta subunit intracellular domain.

Identifier: GO:0005899
Parent terms: is a plasma membrane signaling receptor complex; is a protein kinase complex
Aspect: cellular component
Evidence codes: IBA biological aspect of ancestor; IEA electronic annotation

Genes annotated directly (3):
- INSR (insulin receptor): part of, IBA; IEA
- IGF1R (insulin like growth factor 1 receptor): part of, IBA
- INSRR (insulin receptor related receptor): part of, IBA
